Organism: Homo sapiens
Source: Alliance of Genome Resources disease annotations
Evidence codes: IAGP association of genotype and phenotype; IEA electronic annotation

Associated genes (10):
- RRAS (RAS related): implicated via orthology, IEA based on ras-1 (Cel)
- HRAS (HRas proto-oncogene, GTPase): implicated via orthology, IEA based on let-60 (Cel)
- NRAS (NRAS proto-oncogene, GTPase): implicated via orthology, IEA based on let-60 (Cel)
- RRAS2 (RAS related 2): implicated via orthology, IEA based on ras-1 (Cel)
- KRAS (KRas proto-oncogene, GTPase): implicated via orthology, IEA based on let-60 (Cel)
- RREB1 (ras responsive element binding protein 1): implicated via orthology, IEA based on Rreb1 (Mmu)
- RIT1 (Ras like without CAAX 1): implicated, IAGP PMID:26714497
- SHOC2 (SHOC2 leucine rich repeat scaffold protein): implicated via orthology, IEA based on shoc2 (Dre)
- MAP2K1 (mitogen-activated protein kinase kinase 1): implicated via orthology, IEA based on Dsor1 (Dme)
- MAP2K2 (mitogen-activated protein kinase kinase 2): implicated via orthology, IEA based on Dsor1 (Dme)

Further genes annotated to more specific terms (33):
- NME2P1 (NME2 pseudogene 1)
- BRAF (B-Raf proto-oncogene, serine/threonine kinase)
- RAF1 (Raf-1 proto-oncogene, serine/threonine kinase)
- COQ6 (coenzyme Q6, monooxygenase)
- BGLAP (bone gamma-carboxyglutamate protein)
- PTPN6 (protein tyrosine phosphatase non-receptor type 6)
- SERPINE1 (serpin family E member 1)
- MAPK1 (mitogen-activated protein kinase 1)
- NME1 (NME/NM23 nucleoside diphosphate kinase 1)
- PPP1CB (protein phosphatase 1 catalytic subunit beta)
- PTPN11 (protein tyrosine phosphatase non-receptor type 11)
- PLAT (plasminogen activator, tissue type)
- KAT6B (lysine acetyltransferase 6B)
- MRAS (muscle RAS oncogene homolog)
- PLG (plasminogen)
- SOS1 (SOS Ras/Rac guanine nucleotide exchange factor 1)
- NME1-NME2 (NME1-NME2 readthrough)
- CBL (Cbl proto-oncogene)
- NF1 (neurofibromin 1)
- SPRED2 (sprouty related EVH1 domain containing 2)
- IGF1 (insulin like growth factor 1)
- IGFALS (insulin like growth factor binding protein acid labile subunit)
- F11 (coagulation factor XI)
- NME2 (NME/NM23 nucleoside diphosphate kinase 2)
- APAF1 (apoptotic peptidase activating factor 1)
- NF2 (NF2, moesin-ezrin-radixin like (MERLIN) tumor suppressor)
- LZTR1 (leucine zipper like post translational regulator 1)
- PRUNE1 (prune exopolyphosphatase 1)
- SMARCB1 (SWI/SNF related BAF chromatin remodeling complex subunit B1)
- VEGFA (vascular endothelial growth factor A)
- SOS2 (SOS Ras/Rho guanine nucleotide exchange factor 2)
- RASA2 (RAS p21 protein activator 2)
- SPRED1 (sprouty related EVH1 domain containing 1)

Disease: RASopathy
A syndrome that has material basis in mutations in genes that alter the Ras subfamily and mitogen-activated protein kinases that control signal transduction.
Identifier: DOID:0080690
Synonyms: RAS/mitogen-activated protein kinase syndrome; RASopathies
Parent terms: is a syndrome
Child terms with annotated genes: Costello syndrome (3); cardiofaciocutaneous syndrome (4); Watson syndrome (1); Legius syndrome (1); Noonan syndrome-like disorder with loose anagen hair (2); neurofibromatosis-Noonan syndrome (1); Noonan syndrome with multiple lentigines (3); schwannomatosis (5); Noonan syndrome (28); neurofibromatosis (12)
